Organism: Homo sapiens
Source: DSigDB
Evidence: approved drug, PubChem bioassay activity

Targets (8):
- ALB (albumin): Kd 12.0 uM
- CYP1A2 (cytochrome P450 family 1 subfamily A member 2)
- CYP2C19 (cytochrome P450 family 2 subfamily C member 19)
- CYP2C9 (cytochrome P450 family 2 subfamily C member 9)
- CYP2D6 (cytochrome P450 family 2 subfamily D member 6 (gene/pseudogene))
- CYP3A4 (cytochrome P450 family 3 subfamily A member 4)
- DRD3 (dopamine receptor D3)
- F2RL1 (F2R like trypsin receptor 1)

Compound: minocycline
